# negative regulation of catenin import into nucleus

Organism: Homo sapiens
Source: Harmonizome dataset GO Biological Process Annotations
Set type: biological process
Association: gene-biological process associations from curated gene annotations
Measurement: association by literature curation

Any process that decreases the rate, frequency or extent of the directed movement of a catenin protein from the cytoplasm into the nucleus. (Gene Ontology, GO_0035414)

Genes (9):
- SFRP5 (secreted frizzled related protein 5)
- DACT3 (dishevelled binding antagonist of beta catenin 3)
- SNAI2 (snail family transcriptional repressor 2)
- DAB2IP (DAB2 interacting protein)
- APC2 (APC regulator of Wnt signaling pathway 2)
- AXIN2 (axin 2)
- EMD (emerin)
- FZD1 (frizzled class receptor 1)
- WWTR1 (WW domain containing transcription regulator 1)

Link: http://amigo.geneontology.org/amigo/term/GO:0035414
